Organism: Homo sapiens
Source: Probes & Drugs

Targets (6):
- AMPC: biochemical pActivity 4.05
- HPGD (15-hydroxyprostaglandin dehydrogenase): biochemical pActivity 4.45
- KDM4E (lysine demethylase 4E): biochemical pActivity 4.55
- LMNA (lamin A/C): biochemical pActivity 5.05
- NPSR1 (neuropeptide S receptor 1): biochemical pActivity 5.6
- POLB (DNA polymerase beta): biochemical pActivity 4.05

Compound: WAY-383858
